# TG(20:3(5Z,8Z,11Z)/20:3(5Z,8Z,11Z)/20:3n6)

Organism: Homo sapiens
Source: Harmonizome dataset HMDB Metabolites of Enzymes
Set type: metabolite
Association: protein-metabolite associations by manual literature curation
Measurement: association by literature curation

Genes (34):
- MTTP (microsomal triglyceride transfer protein)
- SLC27A1 (solute carrier family 27 member 1)
- LIPF (lipase F, gastric type)
- APOA1 (apolipoprotein A1)
- PNLIPRP1 (pancreatic lipase related protein 1)
- APOC3 (apolipoprotein C3)
- PNPLA4 (patatin like domain 4, phospholipase and triacylglycerol lipase)
- PNPLA3 (patatin like domain 3, 1-acylglycerol-3-phosphate O-acyltransferase)
- APOA4 (apolipoprotein A4)
- LIPA (lipase A, lysosomal acid type)
- APOE (apolipoprotein E)
- DGAT2 (diacylglycerol O-acyltransferase 2)
- MOGAT3 (monoacylglycerol O-acyltransferase 3)
- PNLIPRP2 (pancreatic lipase related protein 2 (gene/pseudogene))
- MOGAT2 (monoacylglycerol O-acyltransferase 2)
- PLB1 (phospholipase B1)
- LIPE (lipase E, hormone sensitive type)
- CPT1B (carnitine palmitoyltransferase 1B)
- CPT2 (carnitine palmitoyltransferase 2)
- CES1 (carboxylesterase 1)
- PNLIP (pancreatic lipase)
- CPT1A (carnitine palmitoyltransferase 1A)
- CD36 (CD36 molecule (CD36 blood group))
- DGAT1 (diacylglycerol O-acyltransferase 1)
- LIPG (lipase G, endothelial type)
- CETP (cholesteryl ester transfer protein)
- MOGAT1 (monoacylglycerol O-acyltransferase 1)
- MGLL (monoglyceride lipase)
- LPL (lipoprotein lipase)
- P4HB (prolyl 4-hydroxylase subunit beta)
- APOA5 (apolipoprotein A5)
- APOB (apolipoprotein B)
- CEL (carboxyl ester lipase)
- LIPC (lipase C, hepatic type)

Link: http://www.hmdb.ca/metabolites/HMDB51091
